Organism: Homo sapiens
Source: DISEASES (Jensen lab), experiments channel; confidence from 1 to 5

Genes annotated directly: confidence 1, TIGA (75):
- AAAS (aladin WD repeat nucleoporin)
- ALDH7A1 (aldehyde dehydrogenase 7 family member A1)
- AMHR2 (anti-Mullerian hormone receptor type 2)
- AMT (aminomethyltransferase)
- ANXA9 (annexin A9)
- ARF3 (ARF GTPase 3)
- ARHGDIG (Rho GDP dissociation inhibitor gamma)
- AXIN1 (axin 1)
- BNIPL (BCL2 interacting protein like)
- BSN (bassoon presynaptic cytomatrix protein)
- BTNL2 (butyrophilin like 2)
- C11orf24 (chromosome 11 open reading frame 24)
- C1orf56 (chromosome 1 open reading frame 56)
- C2orf69 (chromosome 2 open reading frame 69)
- CDC42SE1 (CDC42 small effector 1)
- CERS2 (ceramide synthase 2)
- CPED1 (cadherin like and PC-esterase domain containing 1)
- DAG1 (dystroglycan 1)
- DDN (dendrin)
- DECR2 (2,4-dienoyl-CoA reductase 2)
- DHH (desert hedgehog signaling molecule)
- DRC2 (dynein regulatory complex subunit 2)
- ESPL1 (extra spindle pole bodies like 1, separase)
- FAM234A (family with sequence similarity 234 member A)
- FAM3C (FAM3 metabolism regulating signaling molecule C)
- FKBP11 (FKBP prolyl isomerase 11)
- FTCDNL1 (formiminotransferase cyclodeaminase N-terminal like)
- GABPB2 (GA binding protein transcription factor subunit beta 2)
- GRAMD2B (GRAM domain containing 2B)
- HLA-DRA (major histocompatibility complex, class II, DR alpha)
- HLA-DRB5 (major histocompatibility complex, class II, DR beta 5)
- IBSP (integrin binding sialoprotein)
- KMT2D (lysine methyltransferase 2D)
- LRP5 (LDL receptor related protein 5)
- LUC7L (LUC7 like)
- LYSMD1 (LysM domain containing 1)
- MECOM (MDS1 and EVI1 complex locus)
- MEPE (matrix extracellular phosphoglycoprotein)
- MINDY1 (MINDY lysine 48 deubiquitinase 1)
- MLLT11 (MLLT11 transcription factor 7 cofactor)
- MRPL28 (mitochondrial ribosomal protein L28)
- MYG1 (MYG1 exonuclease)
- NICN1 (nicolin 1, tubulin polyglutamylase complex subunit)
- NME4 (NME/NM23 nucleoside diphosphate kinase 4)
- PDIA2 (protein disulfide isomerase family A member 2)
- PFDN5 (prefoldin subunit 5)
- PGAP6 (post-GPI attachment to proteins 6)
- PHAX (phosphorylated adaptor for RNA export)
- PPP6R3 (protein phosphatase 6 regulatory subunit 3)
- PRKAG1 (protein kinase AMP-activated non-catalytic subunit gamma 1)
- PRR13 (proline rich 13)
- PRUNE1 (prune exopolyphosphatase 1)
- RAB11FIP3 (RAB11 family interacting protein 3)
- RGS11 (regulator of G protein signaling 11)
- RHEBL1 (RHEB like 1)
- RHOA (ras homolog family member A)
- RNF146 (ring finger protein 146)
- RSPO3 (R-spondin 3)
- SEM1 (SEM1 26S proteasome subunit)
- SEMA6C (semaphorin 6C)
- SETDB1 (SET domain bifurcated histone lysine methyltransferase 1)
- SLC61A1 (solute carrier family 61 member 1)
- SLC8A3 (solute carrier family 8 member A3)
- SMOC1 (SPARC related modular calcium binding 1)
- SOX6 (SRY-box transcription factor 6)
- SP1 (Sp1 transcription factor)
- SP7 (Sp7 transcription factor)
- SPMIP10 (sperm microtubule inner protein 10)
- STK39 (serine/threonine kinase 39)
- TCTA (T cell leukemia translocation altered)
- TNFRSF11B (TNF receptor superfamily member 11b)
- WLS (Wnt ligand secretion mediator)
- WNT1 (Wnt family member 1)
- WNT10B (Wnt family member 10B)
- WNT16 (Wnt family member 16)

Term: osteoporosis
A bone resorption disease characterized by decreased density of normally mineralized bone which results in the thinning of bone tissue and decreased mechanical strength.
Identifier: DOID:11476
Synonyms: age-related bone loss; age-related bone losses; age-related osteoporoses; age related osteoporosis; involutional osteoporosis; Osteoporoses
Parent terms: is a bone resorption disease; is a Metabolic Bone Diseases; is a Diseases of the Aged
